Organism: Homo sapiens
Source: Harmonizome dataset GO Biological Process Annotations 2015
Set type: biological process

Genes (30):
ACTR2 ACTR3 ANK3 ANLN APC BBS4 CEP55 CFL1 CKAP2 CUL7 DAXX FMN2 KIF20A KIF23 KIF4A KIF4B MITD1 MYH10 NUSAP1 PLK1 RACGAP1 RASA1 SNX18 SNX33 SNX9
SPIRE1 SPIRE2 SPTBN1 STAMBP USP8

Gene set: cytoskeleton-dependent cytokinesis
A cytokinesis that involves the function of a set of proteins that are part of the microfilament or microtubule cytoskeleton. (Gene Ontology, GO_0061640)
Link: http://amigo.geneontology.org/amigo/term/GO:0061640
